GO Cellular Component 2018
Organism: Danio rerio
Source: FishEnrichr
Each entry lists genes annotated to a Gene Ontology cellular component.

paranode region of axon (GO:0033270): sptan1, ank1b, kcna1b, ankrd9, sirt2, zgc:112001
microtubule minus-end (GO:0036449): camsap1b, camsap2b, camsap1a, camsap2a, nin, camsap3
mitotic spindle pole (GO:0097431): sack1d, si:ch1073-266p11, nin, irag2, bccip, katna1, rae1
microvillus (GO:0005902): prom1a, ctnna1, cdh1, prom1b, ctnnb1, rltgr, prom2, stard14
Cdc73/Paf1 complex (GO:0016593): skic8, leo1, ctr9, rtf1, paf1, cdc73
nuclear inner membrane (GO:0005637): terb2, si:ch1073-429i10, dpy19l3, dpy19l1l, atp1b4, lbr, tm7sf2, terb1
oxoglutarate dehydrogenase complex (GO:0045252): kgd4, ogdhl, dhtkd1, ogdha, ogdhb, kat2a
trans-Golgi network transport vesicle (GO:0030140): igf2r, spg21, rassf9, rab8b, emc3, si:ch1073-392o20, rab8a
early endosome membrane (GO:0031901): wdr91, wdr81, tmem184a, zfyve28, litaf, lamp5
polysomal ribosome (GO:0042788): rps28, rps21, eif3ha, zc3h15, eif3hb
mitochondrial respiratory chain complex III (GO:0005750): uqcrq, uqcrb, uqcc3, uqcrc1, uqcrh, pmpcb, uqcrfs1, cyc1
Cul4A-RING E3 ubiquitin ligase complex (GO:0031464): crbn, cdkn1bb, dtl, arih1, cdkn1ba
cytoplasmic stress granule (GO:0010494): atxn2l, mcrip1, atxn2, pabpc1l, pabpc1a, lin28ab, pabpc4, pabpc1b
mitochondrial respiratory chain complex II, succinate dehydrogenase complex (ubiquinone) (GO:0005749): sdhda, sdhdb, sdha, sdhc, sdhb
PML body (GO:0016605): daxx, blm, LOC101887157, klhl20, n4bp1, tdp2b, chfr, lrch4
holo TFIIH complex (GO:0005675): gtf2h4, ercc3, cdk7, gtf2h1, gtf2h2, gtf2h3, mnat1
PRC1 complex (GO:0035102): phc2a, rnf2, bmi1a, bmi1b, pcgf1, pcgf6, pcgf5b, pcgf5a
Swr1 complex (GO:0000812): ruvbl1, ruvbl2, anp32e, srcap, znhit1
Cajal body (GO:0015030): sart3, uspl1, toe1, lsg1, smn1, fbl
nuclear replication fork (GO:0043596): smarcal1, zranb3, wdhd1, tonsl, mms22l, nuggc
anchored component of external side of plasma membrane (GO:0031362): si:ch211-215c18, si:dkeyp-69c1, rtbdn, efna5b, thy1, folr
phagocytic vesicle (GO:0045335): rab14, rab7a, rab7b, rab14l, zgc:100918, srgap2, si:dkey-13a21
nuclear origin of replication recognition complex (GO:0005664): orc5, orc6, orc1, orc2, orc3, orc4, lrwd1
heterochromatin (GO:0000792): rrp8, mecp2, ube2a, uhrf1, ube2b, lrwd1, ube2al, sirt2
cis-Golgi network (GO:0005801): kdelr2b, kdelr2a, golga2, trappc6bl, gosr1, kdelr3, trappc6b, mppe1
mRNA cleavage and polyadenylation specificity factor complex (GO:0005847): fip1l1b, ssu72, cpsf3, cstf2, cpsf1, wdr33, tut1, fip1l1a
U4 snRNP (GO:0005687): snrpb, snrpe, snrpd1, snrpg, snrpd3, prpf31, snrpd3l
small nucleolar ribonucleoprotein complex (GO:0005732): nop58, snu13b, snu13a, nhp2, lsm6, nop56, fbl
cytoplasmic vesicle membrane (GO:0030659): ryr3, ryr1b, ryr1a, ryr2b, itpr1b, itpr2, itpr3, lamp5
nuclear matrix (GO:0016363): blm, xpot, znf703, akap8l, snrnp40
plasma membrane respiratory chain complex I (GO:0045272): ndufs7, ndufs8a, ndufs8b, ndufs1, ndufv1, ndufv2
stereocilia ankle link (GO:0002141): pdzd7b, whrnb, ush1c, whrna, pdzd7a
cytosolic proteasome complex (GO:0031597): psmd1, psmc2, psmc3, psmc4, psmc5, psmc6, psmc1a, psmc1b
neuron spine (GO:0044309): shank1, si:ch1073-450f2, shank3b, shank3a, shank2b
outer dynein arm (GO:0036157): dnai2a, dnai2b, dnah5l, dynlrb1, dnah5, dnai1.1, si:ch211-147k9
NMDA selective glutamate receptor complex (GO:0017146): grin2cb, grin2aa, grin1a, grin2bb, grin2ab, grin2da, grin1b
microtubule plus-end (GO:0035371): mapre3a, mapre3b, mapre1a, mapre1b, ckap5, mapre2
nuclear proteasome complex (GO:0031595): psmc2, psmc3, psmc4, psmc5, psmd12, psmc6, psmc1a, psmc1b
messenger ribonucleoprotein complex (GO:1990124): cpeb1a, cpeb2, cpeb1b, cpeb4a, cpeb3
brush border membrane (GO:0031526): si:dkey-177p2, si:ch211-214p16, gna13a, gna12a, gna13b, slc75a1, nherf1a
